Gene set: PANDAS
Species: Homo sapiens
Database: Enrichr library Rare Diseases AutoRIF ARCHS4 Predictions
Set type: genes associated with a disease
Resource: https://amp.pharm.mssm.edu/geneshot/

Genes (200):
FLVCR2, SLC66A2, GRINA, C2, C4BPA, CEBPB, APOE, MAT1A, C8A, KNG1, SERPINA1, ADI1, ALDH4A1, RAB7B, RP5-966M1.6, C4B, ATF5, GAA, PLG, G6PC1, GRN, PLAUR, C6, CREB3L3, MST1,
MBL2, NUCB1, MGAT1, ACSM5, CFHR2, PFKFB3, HPX, SERPINC1, MMP19, OTC, SLC2A6, SLC22A1, AGPAT3, SLC2A2, OAF, CYP2C9, PIM3, CYP27A1, PAH, C3P1, GPT, SLC38A3, CYP2C8, FTCD, UROC1,
SLC15A3, TMEM176A, FGB, INF2, TPCN1, HSD17B6, APOA5, CTSZ, OSGIN1, SERPINA4, HP, CD40, TOM1, APOC4-APOC2, CFB, ORM1, NAGLU, HPR, ANGPTL3, AGXT, DBNDD2, ACP2, SPSB1, HNF4A, GJB1,
SIGLEC1, EHD1, VTN, SDF4, CYP2E1, SAA4, ABCB4, CFHR3, PCK2, RASSF4, BCL3, AADAC, SLCO1B1, ZC3H12A, RNASE1, OGFR, SLC10A1, SRC, ANG, CD68, NR1I2, TICAM1, ARG1, SERPINF2, ARHGEF10L,
SEC16B, C8G, C4A, MAN2B1, BAAT, MAOB, HGFAC, TDO2, ALB, APCS, PCYT2, TF, MYRF, AMBP, PCSK6, FCGRT, TM4SF5, HAO1, GYS2, PDXK, DPYS, ACAA1, EPHX1, ABCD1, APOC2,
C3, SQOR, ABCG8, RP4-608O15.3, GAK, AFM, VNN1, SDS, AMPD3, ADH1C, FGA, SLCO2B1, KHK, CPB2, CYP4A11, ORM2, TMPRSS6, LILRB4, APOC3, ASGR2, CES2, XXBAC-BPG116M5.17, SLC22A7, GLYCTK, F12,
PON1, UGT2B7, CYP8B1, PEPD, C8B, ADH1A, ITIH1, UGT1A4, CFHR5, TNIP1, TMEM82, PLEKHM2, C1QC, UGT2B4, PC, MTND4P20, GPR84, CHMP4B, HGD, CYP4F2, CYP2D6, NINJ1, CCL15-CCL14, F7, UNC93B1,
TYMP, F9, FGL1, DOT1L, TST, PROC, APOC1, F11, SELENOP, REEP6, C1QA, LAMP1, SIRPA, PRODH2, TMT1A, POR, HPN, CYP2C18, NR1H4, KIAA2013, AGT, ANPEP, SPHK1, ITIH4, NFKB2
